# adenohypophysis development

Organism: Homo sapiens
Source: Gene Ontology annotations
Aspect: biological process
Evidence codes: IEA electronic annotation; ISS sequence or structural similarity

The progression of the adenohypophysis over time from its initial formation until its mature state. The adenohypophysis is the anterior part of the pituitary. It secretes a variety of hormones and its function is regulated by the hypothalamus.

Genes annotated directly (3):
- DRD2 (dopamine receptor D2): involved in, ISS
- GHRH (growth hormone releasing hormone): involved in, ISS
- POU1F1 (POU class 1 homeobox 1): involved in, IEA

Further genes annotated to more specific terms (2):
BMP2 PITX2

Identifier: GO:0021984
Synonyms: adenophysis development; anterior pituitary development; anterior pituitary gland development
Parent terms: is a animal gross anatomical part developmental process; part of pituitary gland development
Child terms with annotated genes: somatotropin secreting cell differentiation (1); prolactin secreting cell differentiation (1); corticotropin hormone secreting cell differentiation (1); thyroid-stimulating hormone-secreting cell differentiation (1)
